Transcription factor: HOXC6 (homeobox C6)
Species: Homo sapiens
Database: ChEA3 tissue library, fibroblast
Content: genes co-expressed with the factor in samples of this tissue

Co-expressed genes (300):
HOXC8, HOXC4, EN1, HOXC5, HOXD4, NFIX, NRN1, TENM2, ISLR, RP11-834C11.12, TAFA5, IRX1, HTRA1, METRNL, SLIT3, XG, AC009336.19, TBX1, IRX5, ADAMTSL1, BMPER, KCNK2, SGCD, CYB5R3, HOXB8,
GREM2, HOXD8, SIRPA, FYN, WIPF1, ADCY7, CTSZ, TMEM119, HOXC10, HSPB7, IRX2, JDP2, FOXD1, MXRA7, ITGB5, EMILIN2, SP9, LOX, MYO1D, COL6A1, HOXC9, GDNF, EMP1, WIZ, PGRMC2,
CTDNEP1, SERTAD2, DAB2, MMP2, CCDC80, FAM180A, PLPP3, RXRA, RCN3, MBD2, CYTH3, PLBD2, CERCAM, TWIST2, B4GALT2, LAMP1, C11orf87, ITGA11, ZBTB7A, TIMP2, ITGBL1, IRS2, ADAM12, SETD7, MLLT1,
SORCS2, CD68, CSF1, LRP3, ATP8B2, COMP, VSTM4, COL6A2, FLRT2, RAD23B, SLC49A3, PEA15, TGFB1, ATF5, MAP4K4, FN1, CRYAB, STS, BACE1, NDST1, RECK, MAP3K3, SNX9, ZNF503, TNRC18,
LRRC15, SKI, GNA11, ADRA2A, GALNT15, TMEM250, VEGFB, AP2A2, FOXL2, HSPB6, CD109, LTBP2, PAM, TSPAN18, FBLN2, LRRC32, ZBTB4, PPDPF, PACS1, APLP2, CNTN3, NDNF, ERGIC1, SYNC, CUEDC1,
ARSA, CTDSP1, TESK1, ITGB2, TMEM50A, RARA, SELENON, RIN3, SYNPO2, VIM, LRP10, ABHD17A, AHNAK2, GRINA, VASN, MYO1E, NUCB1, ESYT2, ZNF358, RHOQ, TRAM2, WASF2, ARHGAP35, HOXD3, STAT6,
PRRX1, ADAMTS5, RFLNA, RAB11FIP5, MAN2B2, LRRN4CL, FBRS, CCDC92, TRAK1, DIRAS1, SRC, TLN2, FUCA1P1, RBMS1, RAB35, NKX2-6, FGFRL1, CYBRD1, ERF, AK5, JCAD, SNX33, GPNMB, RIPOR1, KCNK15,
RTL5, SSC5D, PCDHGC3, LOXL1, RCAN2, ABCA2, RNF187, FAM20B, IRX3, PIP5K1C, MAPKAP1, AKR1C2, NFE2L1, PNMA8B, RTN4RL1, CD99L2, ARHGAP21, WDTC1, NATD1, TNFSF12, MXRA5, HNRNPUL2, BAIAP2L2, HHIPL1, MTURN,
LYNX1, TMEM200B, TSHZ2, TGFBR3, CIZ1, MAN1A1, IGFBP3, PLEKHM2, SMPD1, MFAP5, BCL9L, GNAS, CSMD2, NFIC, SASH1, NTN1, PAFAH1B1, RABGAP1, SWAP70, MARCO, AC073621.2, SH2D4A, RAB11FIP3, C6orf89, ZNF777,
MN1, FKBP9, PRRX2, BRI3, SH3PXD2B, ZMIZ2, UBXN6, IL17RA, NFASC, ZBTB47, GREM1, DLST, TFE3, TWIST1, PXDC1, IRX2-DT, ATP10A, NAGLU, RANBP9, BACE2, LAMB2, NFATC4, COL3A1, CTSB, KCNIP3,
MEF2D, UBL3, PARVB, ANPEP, CLEC2B, MAMLD1, MAST2, VAT1, GDPD5, ZHX3, RAB3IL1, COL8A2, NSMF, GLIS2, CDK16, TENM3, CPXM2, NDRG1, USF2, SORBS3, TOLLIP, NPIPA1, PRL, IQSEC1, TNS1,
ADM, TOM1, RPS6KA2, MGAT4B, ZDHHC8, MRC2, CDC42BPB, EHBP1, GADD45B, GABRE, IL20RB, HMOX1, TTC7A, CIC, GNB1, EPB41L1, MPRIP, EHBP1L1, ADGRA2, NRBP2, PRKACA, DOK1, HEPH, ENPP2, PPP1R9B
